Organism: Mus musculus
Source: miEAA, miRPathDB GO Biological process mature

microRNAs (24):
mmu-miR-28a-5p mmu-miR-291b-5p mmu-miR-3058-5p mmu-miR-130b-3p mmu-miR-153-3p mmu-miR-1224-5p mmu-miR-7650-3p mmu-miR-3079-5p mmu-miR-3109-3p mmu-miR-324-5p mmu-miR-301a-3p mmu-miR-532-5p mmu-miR-135b-5p mmu-miR-1949 mmu-miR-291a-5p mmu-miR-1191b-3p mmu-miR-135a-5p mmu-miR-5128 mmu-miR-708-5p mmu-miR-130a-3p mmu-miR-1843a-5p mmu-miR-34b-3p mmu-miR-582-5p mmu-miR-1901

microRNA set: eye development
